Curated Gene Ontology annotations of one organism
Evidence codes: ISS sequence or structural similarity

mitochondrial inner membrane (cellular component, GO:0005743)
- MT-CYB (Cytochrome b): located in, ISS

Organism: Candoia aspera
